# PMC11015457__F9

Organism: Homo sapiens
Source: Harmonizome dataset PFOCR Pathway Figure Associations 2024
Set type: pathway
Association: protein-pathway associations extracted from figures in published literature
Measurement: association by literature curation

Compound-target-pathway network (Pathway Figure Optical Character Recognition, )

Genes (38):
- AR (androgen receptor)
- BCL2 (BCL2 apoptosis regulator)
- CASP3 (caspase 3)
- CDK1 (cyclin dependent kinase 1)
- EGFR (epidermal growth factor receptor)
- ESR1 (estrogen receptor 1)
- FGF2 (fibroblast growth factor 2)
- FGF3 (fibroblast growth factor 3)
- GRB2 (growth factor receptor bound protein 2)
- HSP90AA1 (heat shock protein 90 alpha family class A member 1)
- IGF1R (insulin like growth factor 1 receptor)
- IL2 (interleukin 2)
- JUN (Jun proto-oncogene, AP-1 transcription factor subunit)
- KDR (kinase insert domain receptor)
- KIT (KIT proto-oncogene, receptor tyrosine kinase)
- MAP2K1 (mitogen-activated protein kinase kinase 1)
- MAPK14 (mitogen-activated protein kinase 14)
- MDM2 (MDM2 proto-oncogene)
- MDM4 (MDM4 regulator of p53)
- MMP9 (matrix metallopeptidase 9)
- MTOR (mechanistic target of rapamycin kinase)
- PARP1 (poly(ADP-ribose) polymerase 1)
- PIK3CA (phosphatidylinositol-4,5-bisphosphate 3-kinase catalytic subunit alpha)
- PPARA (peroxisome proliferator activated receptor alpha)
- PPARG (peroxisome proliferator activated receptor gamma)
- PRKCA (protein kinase C alpha)
- PTGS2 (prostaglandin-endoperoxide synthase 2)
- PTPRC (protein tyrosine phosphatase receptor type C)
- RAF1 (Raf-1 proto-oncogene, serine/threonine kinase)
- SIRT1 (sirtuin 1)
- SRC (SRC proto-oncogene, non-receptor tyrosine kinase)
- STAT3 (signal transducer and activator of transcription 3)
- TERT (telomerase reverse transcriptase)
- TH (tyrosine hydroxylase)
- THRA (thyroid hormone receptor alpha)
- THRB (thyroid hormone receptor beta)
- TNF (tumor necrosis factor)
- VEGFA (vascular endothelial growth factor A)

Study: PMC11015457
Link: https://pfocr.wikipathways.org/figures/PMC11015457__F9.html
